Set: Columnar Cell Hyperplasia Of The Breast
Species: Homo sapiens
Database: Harmonizome dataset DisGeNET Gene-Disease Associations
Link: https://www.disgenet.org/browser/0/1/0/C1707446
Set type: disease
Association: gene-disease associations curated from genetic association studies
Measurement: genetic association by data aggregation from genome-wide association and other genetic association studies

Genes (30):
AHSA1 AIMP2 BCL2 BDNF CALCA CALML6 CCDC6 CENPA CRK EPHB2 F9 GLP2R GRAP2 IGSF1 MAPK1 MAPK14 MAPK8 MT1A NTRK1 POLDIP2 PTCH1 PTTG1 RET RNF19A SDHD
TAS2R38 TENM1 TNC TRHR TSHB
